Proteasome
Saccharomyces cerevisiae, YeastEnrichr library Pfam Domains 2019

Set type: genes whose proteins contain a domain or belong to a family

Genes (14):
PRE1, PRE10, PRE2, PRE3, PRE4, PRE5, PRE6, PRE7, PRE8, PRE9, PUP1, PUP2, PUP3, SCL1
